Transcription factor: NAC010 (AT1G28470) (part 4 of 5)
Species: Arabidopsis thaliana
Database: AGRIS AtRegNet

DAP-seq targets, PMID 27203113, continued:
AT5G08720, AT5G09300, AT5G09380, AT5G09430, AT5G09445, AT5G09460, AT5G09461, AT5G09462, AT5G09463, AT5G09560, AT5G09630, AT5G09700, AT5G09760, AT5G09770, AT5G09800, AT5G09820, AT5G09830, AT5G09840, AT5G09940, AT5G09995, AT5G10020, AT5G10050, AT5G10110, AT5G10160, AT5G10200,
AT5G10210, AT5G10278, AT5G10410, AT5G10540, AT5G10570, AT5G10590, AT5G10620, AT5G10630, AT5G10660, AT5G10690, AT5G10695, AT5G10730, AT5G10740, AT5G10750, AT5G10760, AT5G10780, AT5G10890, AT5G10910, AT5G10950, AT5G10980, AT5G11000, AT5G11010, AT5G11070, AT5G11090, AT5G11140,
AT5G11230, AT5G11240, AT5G11242, AT5G11290, AT5G11325, AT5G11360, AT5G11370, AT5G11400, AT5G11425, AT5G11460, AT5G11470, AT5G11475, AT5G11550, AT5G11560, AT5G11580, AT5G11610, AT5G11650, AT5G11700, AT5G11710, AT5G11730, AT5G11750, AT5G11780, AT5G11820, AT5G11840, AT5G11850,
AT5G11880, AT5G11900, AT5G11930, AT5G11940, AT5G11960, AT5G11970, AT5G11990, AT5G12010, AT5G12050, AT5G12060, AT5G12090, AT5G12100, AT5G12120, AT5G12150, AT5G12220, AT5G12260, AT5G12270, AT5G12280, AT5G12300, AT5G12320, AT5G12410, AT5G12420, AT5G12460, AT5G12470, AT5G12880,
AT5G12890, AT5G12900, AT5G12920, AT5G12930, AT5G12940, AT5G12970, AT5G12980, AT5G13030, AT5G13070, AT5G13130, AT5G13140, AT5G13181, AT5G13200, AT5G13225, AT5G13230, AT5G13240, AT5G13250, AT5G13350, AT5G13360, AT5G13380, AT5G13470, AT5G13500, AT5G13610, AT5G13620, AT5G13770,
AT5G13810, AT5G13920, AT5G13940, AT5G14011, AT5G14020, AT5G14080, AT5G14090, AT5G14130, AT5G14140, AT5G14150, AT5G14210, AT5G14230, AT5G14240, AT5G14280, AT5G14330, AT5G14350, AT5G14360, AT5G14440, AT5G14460, AT5G14480, AT5G14495, AT5G14500, AT5G14602, AT5G14610, AT5G14690,
AT5G14700, AT5G14710, AT5G14730, AT5G14880, AT5G14890, AT5G14940, AT5G14980, AT5G14990, AT5G14995, AT5G15000, AT5G15010, AT5G15022, AT5G15080, AT5G15110, AT5G15120, AT5G15200, AT5G15240, AT5G15280, AT5G15300, AT5G15320, AT5G15340, AT5G15390, AT5G15480, AT5G15510, AT5G15520,
AT5G15546, AT5G15570, AT5G15640, AT5G15670, AT5G15680, AT5G15690, AT5G15700, AT5G15750, AT5G15940, AT5G15948, AT5G15990, AT5G16060, AT5G16090, AT5G16100, AT5G16130, AT5G16200, AT5G16210, AT5G16235, AT5G16250, AT5G16280, AT5G16286, AT5G16300, AT5G16330, AT5G16340, AT5G16350,
AT5G16360, AT5G16410, AT5G16430, AT5G16453, AT5G16500, AT5G16520, AT5G16567, AT5G16590, AT5G16640, AT5G16660, AT5G16680, AT5G16720, AT5G16740, AT5G16810, AT5G16870, AT5G16880, AT5G16900, AT5G16920, AT5G16940, AT5G16960, AT5G16990, AT5G17040, AT5G17090, AT5G17120, AT5G17130,
AT5G17200, AT5G17210, AT5G17250, AT5G17262, AT5G17340, AT5G17350, AT5G17360, AT5G17370, AT5G17380, AT5G17460, AT5G17500, AT5G17510, AT5G17540, AT5G17580, AT5G17590, AT5G17600, AT5G17610, AT5G17650, AT5G17700, AT5G17720, AT5G17725, AT5G17730, AT5G17740, AT5G17750, AT5G17760,
AT5G17780, AT5G17820, AT5G17830, AT5G17847, AT5G17900, AT5G17950, AT5G17970, AT5G17980, AT5G18005, AT5G18037, AT5G18090, AT5G18130, AT5G18140, AT5G18150, AT5G18160, AT5G18180, AT5G18220, AT5G18245, AT5G18260, AT5G18310, AT5G18320, AT5G18340, AT5G18350, AT5G18362, AT5G18370,
AT5G18390, AT5G18400, AT5G18407, AT5G18420, AT5G18430, AT5G18450, AT5G18470, AT5G18475, AT5G18490, AT5G18500, AT5G18600, AT5G18610, AT5G18640, AT5G18780, AT5G18840, AT5G18850, AT5G18910, AT5G18920, AT5G18940, AT5G18950, AT5G18970, AT5G18980, AT5G19030, AT5G19050, AT5G19060,
AT5G19090, AT5G19095, AT5G19100, AT5G19110, AT5G19120, AT5G19170, AT5G19190, AT5G19221, AT5G19240, AT5G19250, AT5G19270, AT5G19340, AT5G19390, AT5G19485, AT5G19490, AT5G19540, AT5G19570, AT5G19630, AT5G19640, AT5G19670, AT5G19680, AT5G19740, AT5G19810, AT5G19850, AT5G19860,
AT5G19880, AT5G19970, AT5G20030, AT5G20050, AT5G20080, AT5G20120, AT5G20160, AT5G20165, AT5G20181, AT5G20190, AT5G20220, AT5G20260, AT5G20310, AT5G20447, AT5G20500, AT5G20550, AT5G20610, AT5G20670, AT5G20700, AT5G20760, AT5G20780, AT5G20810, AT5G20858, AT5G20870, AT5G20885,
AT5G20940, AT5G20970, AT5G21020, AT5G21030, AT5G21080, AT5G21100, AT5G21110, AT5G21222, AT5G21900, AT5G21940, AT5G21950, AT5G22020, AT5G22040, AT5G22080, AT5G22100, AT5G22150, AT5G22180, AT5G22200, AT5G22210, AT5G22280, AT5G22310, AT5G22390, AT5G22400, AT5G22430, AT5G22440,
AT5G22460, AT5G22470, AT5G22490, AT5G22530, AT5G22540, AT5G22545, AT5G22555, AT5G22560, AT5G22660, AT5G22700, AT5G22730, AT5G22760, AT5G22780, AT5G22791, AT5G22810, AT5G22840, AT5G22850, AT5G22860, AT5G22870, AT5G22930, AT5G23100, AT5G23110, AT5G23155, AT5G23160, AT5G23170,
AT5G23180, AT5G23250, AT5G23340, AT5G23360, AT5G23380, AT5G23390, AT5G23400, AT5G23405, AT5G23413, AT5G23460, AT5G23470, AT5G23510, AT5G23535, AT5G23540, AT5G23680, AT5G23710, AT5G23850, AT5G23870, AT5G23890, AT5G23908, AT5G23920, AT5G23950, AT5G23970, AT5G24000, AT5G24010,
AT5G24040, AT5G24050, AT5G24080, AT5G24100, AT5G24155, AT5G24165, AT5G24180, AT5G24190, AT5G24200, AT5G24205, AT5G24250, AT5G24316, AT5G24320, AT5G24350, AT5G24370, AT5G24390, AT5G24430, AT5G24450, AT5G24460, AT5G24490, AT5G24570, AT5G24580, AT5G24690, AT5G24710, AT5G24740,
AT5G24750, AT5G24790, AT5G24840, AT5G24870, AT5G24879, AT5G24880, AT5G24890, AT5G24915, AT5G24940, AT5G24970, AT5G25030, AT5G25040, AT5G25050, AT5G25102, AT5G25210, AT5G25230, AT5G25260, AT5G25280, AT5G25290, AT5G25310, AT5G25320, AT5G25330, AT5G25340, AT5G25360, AT5G25400,
AT5G25410, AT5G25420, AT5G25422, AT5G25430, AT5G25440, AT5G25451, AT5G25470, AT5G25475, AT5G25490, AT5G25500, AT5G25530, AT5G25550, AT5G25560, AT5G25580, AT5G25585, AT5G25625, AT5G25750, AT5G25752, AT5G25754, AT5G25790, AT5G25800, AT5G25820, AT5G25840, AT5G25850, AT5G25920,
AT5G25930, AT5G25955, AT5G25960, AT5G26010, AT5G26080, AT5G26100, AT5G26114, AT5G26130, AT5G26150, AT5G26200, AT5G26220, AT5G26250, AT5G26290, AT5G26300, AT5G26330, AT5G26350, AT5G26582, AT5G26600, AT5G26622, AT5G26670, AT5G26680, AT5G26717, AT5G26730, AT5G26731, AT5G26749,
AT5G26760, AT5G26775, AT5G26810, AT5G26840, AT5G26912, AT5G27010, AT5G27020, AT5G27037, AT5G27043, AT5G27110, AT5G27120, AT5G27140, AT5G27220, AT5G27230, AT5G27247, AT5G27300, AT5G27310, AT5G27460, AT5G27470, AT5G27500, AT5G27510, AT5G27550, AT5G27690, AT5G27700, AT5G27705,
AT5G27730, AT5G27770, AT5G27800, AT5G27870, AT5G27885, AT5G27889, AT5G27905, AT5G27920, AT5G27925, AT5G27930, AT5G27945, AT5G27947, AT5G27950, AT5G27965, AT5G27967, AT5G28000, AT5G28010, AT5G28050, AT5G28052, AT5G28053, AT5G28145, AT5G28150, AT5G28180, AT5G28190, AT5G28200,
AT5G28210, AT5G28220, AT5G28237, AT5G28240, AT5G28260, AT5G28262, AT5G28285, AT5G28310, AT5G28350, AT5G28410, AT5G28415, AT5G28463, AT5G28465, AT5G28468, AT5G28469, AT5G28470, AT5G28480, AT5G28520, AT5G28550, AT5G28596, AT5G28600, AT5G28620, AT5G28623, AT5G28635, AT5G28637,
AT5G28642, AT5G28690, AT5G28776, AT5G28780, AT5G28821, AT5G28850, AT5G28865, AT5G28870, AT5G28885, AT5G28888, AT5G28890, AT5G28894, AT5G28910, AT5G28935, AT5G28937, AT5G28996, AT5G29015, AT5G29029, AT5G29031, AT5G29090, AT5G29560, AT5G29624, AT5G30207, AT5G30341, AT5G30450,
AT5G30490, AT5G30762, AT5G30870, AT5G30942, AT5G31092, AT5G31122, AT5G31314, AT5G31412, AT5G31702, AT5G31821, AT5G31884, AT5G32070, AT5G32072, AT5G32112, AT5G32122, AT5G32136, AT5G32345, AT5G32410, AT5G32433, AT5G32460, AT5G32470, AT5G32518, AT5G32522, AT5G32595, AT5G32600,
AT5G32605, AT5G32624, AT5G32625, AT5G32630, AT5G32875, AT5G32925, AT5G32975, AT5G33070, AT5G33150, AT5G33251, AT5G33350, AT5G33355, AT5G33370, AT5G33382, AT5G33399, AT5G33402, AT5G33406, AT5G33415, AT5G33420, AT5G33432, AT5G33436, AT5G33441, AT5G34450, AT5G34500, AT5G34581,
AT5G34644, AT5G34728, AT5G34835, AT5G34838, AT5G34839, AT5G34846, AT5G34852, AT5G34854, AT5G34857, AT5G34863, AT5G34864, AT5G34869, AT5G34870, AT5G34930, AT5G34945, AT5G35050, AT5G35069, AT5G35070, AT5G35073, AT5G35110, AT5G35111, AT5G35145, AT5G35160, AT5G35170, AT5G35180,
AT5G35200, AT5G35205, AT5G35280, AT5G35334, AT5G35341, AT5G35353, AT5G35370, AT5G35375, AT5G35400, AT5G35413, AT5G35416, AT5G35425, AT5G35460, AT5G35495, AT5G35535, AT5G35555, AT5G35570, AT5G35580, AT5G35603, AT5G35605, AT5G35615, AT5G35640, AT5G35660, AT5G35680, AT5G35732,
AT5G35736, AT5G35740, AT5G35753, AT5G35760, AT5G35775, AT5G35777, AT5G35780, AT5G35796, AT5G35802, AT5G35805, AT5G35830, AT5G35860, AT5G35926, AT5G35935, AT5G35960, AT5G35995, AT5G36100, AT5G36160, AT5G36190, AT5G36200, AT5G36210, AT5G36223, AT5G36240, AT5G36260, AT5G36270,
AT5G36296, AT5G36297, AT5G36935, AT5G36960, AT5G36990, AT5G37010, AT5G37030, AT5G37130, AT5G37140, AT5G37145, AT5G37160, AT5G37170, AT5G37175, AT5G37200, AT5G37210, AT5G37220, AT5G37240, AT5G37250, AT5G37310, AT5G37320, AT5G37330, AT5G37350, AT5G37360, AT5G37381, AT5G37410,
AT5G37420, AT5G37430, AT5G37442, AT5G37445, AT5G37450, AT5G37460, AT5G37470, AT5G37475, AT5G37478, AT5G37490, AT5G37530, AT5G37540, AT5G37550, AT5G37610, AT5G37650, AT5G37690, AT5G37790, AT5G37860, AT5G37870, AT5G37875, AT5G37920, AT5G37930, AT5G37950, AT5G38000, AT5G38005,
AT5G38020, AT5G38030, AT5G38040, AT5G38100, AT5G38130, AT5G38190, AT5G38195, AT5G38197, AT5G38212, AT5G38230, AT5G38240, AT5G38250, AT5G38270, AT5G38285, AT5G38300, AT5G38310, AT5G38340, AT5G38350, AT5G38360, AT5G38380, AT5G38383, AT5G38386, AT5G38390, AT5G38393, AT5G38396,
AT5G38400, AT5G38490, AT5G38500, AT5G38520, AT5G38540, AT5G38550, AT5G38570, AT5G38600, AT5G38610, AT5G38620, AT5G38640, AT5G38680, AT5G38690, AT5G38700, AT5G38710, AT5G38730, AT5G38750, AT5G38810, AT5G38820, AT5G38850, AT5G38870, AT5G38900, AT5G38950, AT5G38960, AT5G39000,
AT5G39010, AT5G39070, AT5G39080, AT5G39090, AT5G39095, AT5G39110, AT5G39230, AT5G39330, AT5G39365, AT5G39380, AT5G39390, AT5G39430, AT5G39450, AT5G39460, AT5G39470, AT5G39473, AT5G39530, AT5G39533, AT5G39540, AT5G39730, AT5G39861, AT5G39863, AT5G39880, AT5G39890, AT5G39910,
AT5G39980, AT5G39990, AT5G40020, AT5G40050, AT5G40080, AT5G40155, AT5G40180, AT5G40250, AT5G40275, AT5G40290, AT5G40300, AT5G40340, AT5G40382, AT5G40410, AT5G40450, AT5G40470, AT5G40490, AT5G40510, AT5G40590, AT5G40680, AT5G40690, AT5G40700, AT5G40720, AT5G40810, AT5G40830,
AT5G40855, AT5G40860, AT5G40880, AT5G40900, AT5G40910, AT5G41020, AT5G41060, AT5G41109, AT5G41130, AT5G41140, AT5G41250, AT5G41310, AT5G41320, AT5G41330, AT5G41380, AT5G41390, AT5G41420, AT5G41460, AT5G41490, AT5G41491, AT5G41505, AT5G41530, AT5G41550, AT5G41580, AT5G41590,
AT5G41612, AT5G41620, AT5G41685, AT5G41690, AT5G41710, AT5G41730, AT5G41740, AT5G41765, AT5G41774, AT5G41780, AT5G41800, AT5G41840, AT5G41870, AT5G41920, AT5G41950, AT5G41960, AT5G42010, AT5G42053, AT5G42090, AT5G42120, AT5G42150, AT5G42203, AT5G42210, AT5G42320, AT5G42323,
AT5G42325, AT5G42410, AT5G42420, AT5G42430, AT5G42440, AT5G42470, AT5G42490, AT5G42510, AT5G42560, AT5G42591, AT5G42620, AT5G42645, AT5G42660, AT5G42680, AT5G42690, AT5G42720, AT5G42730, AT5G42740, AT5G42760, AT5G42830, AT5G42850, AT5G42860, AT5G42880, AT5G42905, AT5G42930,
AT5G42950, AT5G43020, AT5G43065, AT5G43120, AT5G43150, AT5G43175, AT5G43211, AT5G43240, AT5G43390, AT5G43401, AT5G43403, AT5G43420, AT5G43440, AT5G43450, AT5G43455, AT5G43480, AT5G43520, AT5G43535, AT5G43550, AT5G43560, AT5G43570, AT5G43590, AT5G43620, AT5G43745, AT5G43770,
AT5G43790, AT5G43800, AT5G43870, AT5G43910, AT5G43920, AT5G43950, AT5G43960, AT5G44000, AT5G44005, AT5G44040, AT5G44050, AT5G44060, AT5G44065, AT5G44090, AT5G44170, AT5G44250, AT5G44255, AT5G44260, AT5G44270, AT5G44310, AT5G44320, AT5G44345, AT5G44360, AT5G44375, AT5G44380,
AT5G44390, AT5G44400, AT5G44410, AT5G44416, AT5G44417, AT5G44418, AT5G44440, AT5G44530, AT5G44540, AT5G44550, AT5G44555, AT5G44565, AT5G44582, AT5G44630, AT5G44660, AT5G44680, AT5G44690, AT5G44705, AT5G44710, AT5G44730, AT5G44760, AT5G44820, AT5G44894, AT5G44925, AT5G44940,
AT5G44950, AT5G44960, AT5G44970, AT5G44990, AT5G45000, AT5G45020, AT5G45030, AT5G45060, AT5G45085, AT5G45095, AT5G45116, AT5G45120, AT5G45170, AT5G45180, AT5G45190, AT5G45200, AT5G45220, AT5G45230, AT5G45240, AT5G45275, AT5G45276, AT5G45280, AT5G45290, AT5G45310, AT5G45360,
AT5G45428, AT5G45430, AT5G45470, AT5G45510, AT5G45520, AT5G45530, AT5G45540, AT5G45620, AT5G45630, AT5G45650, AT5G45690, AT5G45715, AT5G45720, AT5G45790, AT5G45840, AT5G45850, AT5G45920, AT5G45950, AT5G45990, AT5G46013, AT5G46020, AT5G46030, AT5G46040, AT5G46060, AT5G46080,
AT5G46105, AT5G46115, AT5G46170, AT5G46200, AT5G46230, AT5G46260, AT5G46270, AT5G46295, AT5G46300, AT5G46310, AT5G46380, AT5G46390, AT5G46420, AT5G46440, AT5G46460, AT5G46490, AT5G46510, AT5G46530, AT5G46560, AT5G46580, AT5G46610, AT5G46680, AT5G46710, AT5G46720, AT5G46850,
AT5G46870, AT5G46900, AT5G46910, AT5G46915, AT5G46970, AT5G47000, AT5G47030, AT5G47050, AT5G47070, AT5G47130, AT5G47150, AT5G47160, AT5G47300, AT5G47306, AT5G47350, AT5G47360, AT5G47380, AT5G47400, AT5G47420, AT5G47430, AT5G47435, AT5G47440, AT5G47455, AT5G47460, AT5G47490,
AT5G47530, AT5G47550, AT5G47590, AT5G47710, AT5G47790, AT5G47818, AT5G47860, AT5G47890, AT5G47940, AT5G47950, AT5G48020, AT5G48060, AT5G48110, AT5G48130, AT5G48205, AT5G48210, AT5G48220, AT5G48240, AT5G48360, AT5G48370, AT5G48385, AT5G48440, AT5G48510, AT5G48550, AT5G48570,
AT5G48610, AT5G48657, AT5G48675, AT5G48680, AT5G48690, AT5G48710, AT5G48730, AT5G48740, AT5G48750, AT5G48800, AT5G48900, AT5G48940, AT5G49040, AT5G49050, AT5G49100, AT5G49110, AT5G49138, AT5G49170, AT5G49180, AT5G49200, AT5G49210, AT5G49260, AT5G49280, AT5G49301, AT5G49320,
AT5G49334, AT5G49350, AT5G49420, AT5G49525, AT5G49560, AT5G49580, AT5G49600, AT5G49610, AT5G49640, AT5G49665, AT5G49680, AT5G49690, AT5G49710, AT5G49760, AT5G49770, AT5G49780, AT5G49790, AT5G49840, AT5G49860, AT5G49870, AT5G49900, AT5G49920, AT5G49990, AT5G50020, AT5G50090,
AT5G50100, AT5G50120, AT5G50130, AT5G50150, AT5G50170, AT5G50175, AT5G50190, AT5G50220, AT5G50230, AT5G50270, AT5G50290, AT5G50310, AT5G50315, AT5G50340, AT5G50361, AT5G50420, AT5G50450, AT5G50460, AT5G50500, AT5G50760, AT5G50840, AT5G50890, AT5G50910, AT5G50915, AT5G51080,
AT5G51105, AT5G51110, AT5G51130, AT5G51150, AT5G51170, AT5G51180, AT5G51195, AT5G51220, AT5G51250, AT5G51260, AT5G51310, AT5G51320, AT5G51400, AT5G51420, AT5G51470, AT5G51510, AT5G51540, AT5G51560, AT5G51570, AT5G51590, AT5G51630, AT5G51670, AT5G51680, AT5G51730, AT5G51740,
AT5G51780, AT5G51790, AT5G51800, AT5G51812, AT5G51840, AT5G51900, AT5G51920, AT5G51930, AT5G51980, AT5G52010, AT5G52050, AT5G52055, AT5G52070, AT5G52220, AT5G52270, AT5G52355, AT5G52380, AT5G52420, AT5G52450, AT5G52480, AT5G52490, AT5G52540, AT5G52547, AT5G52605, AT5G52680,
AT5G52770, AT5G52780, AT5G52800, AT5G52880, AT5G52882, AT5G52890, AT5G52901, AT5G52930, AT5G52940, AT5G52980, AT5G52990, AT5G53010, AT5G53020, AT5G53070, AT5G53090, AT5G53220, AT5G53260, AT5G53360, AT5G53410, AT5G53420, AT5G53451, AT5G53486, AT5G53490, AT5G53500, AT5G53570,
AT5G53588, AT5G53590, AT5G53592, AT5G53600, AT5G53610, AT5G53620, AT5G53635, AT5G53650, AT5G53670, AT5G53700, AT5G53710, AT5G53770, AT5G53790, AT5G53800, AT5G53815, AT5G53830, AT5G53850, AT5G53880, AT5G53895, AT5G53900, AT5G53920, AT5G53930, AT5G53940, AT5G53960, AT5G54000,
AT5G54010, AT5G54040, AT5G54045, AT5G54062, AT5G54130, AT5G54145, AT5G54148, AT5G54165, AT5G54200, AT5G54206, AT5G54210, AT5G54240, AT5G54300, AT5G54320, AT5G54330, AT5G54365, AT5G54375, AT5G54400, AT5G54410, AT5G54420, AT5G54450, AT5G54480, AT5G54520, AT5G54530, AT5G54560,
AT5G54585, AT5G54661, AT5G54700, AT5G54860, AT5G54865, AT5G54890, AT5G54930, AT5G54990, AT5G55040, AT5G55045, AT5G55050, AT5G55055, AT5G55056, AT5G55100, AT5G55140, AT5G55150, AT5G55270, AT5G55330, AT5G55350, AT5G55360, AT5G55420, AT5G55440, AT5G55450, AT5G55460, AT5G55505,
AT5G55510, AT5G55520, AT5G55620, AT5G55640, AT5G55650, AT5G55660, AT5G55770, AT5G55780, AT5G55830, AT5G55856, AT5G55860, AT5G55870, AT5G55893, AT5G55896, AT5G55900, AT5G55950, AT5G55970, AT5G55980, AT5G56040, AT5G56050, AT5G56061, AT5G56100, AT5G56160, AT5G56240, AT5G56260,
AT5G56350, AT5G56368, AT5G56369, AT5G56370, AT5G56390, AT5G56400, AT5G56410, AT5G56430, AT5G56452, AT5G56460, AT5G56520, AT5G56530, AT5G56544, AT5G56560, AT5G56570, AT5G56610, AT5G56690, AT5G56770, AT5G56790, AT5G56810, AT5G56830, AT5G56850, AT5G56865, AT5G56880, AT5G56890,
AT5G56960, AT5G56975, AT5G56990, AT5G57035, AT5G57040, AT5G57060, AT5G57070, AT5G57080, AT5G57100, AT5G57120, AT5G57150, AT5G57170, AT5G57181, AT5G57200, AT5G57210, AT5G57250, AT5G57270, AT5G57330, AT5G57340, AT5G57345, AT5G57400, AT5G57460, AT5G57480, AT5G57500, AT5G57510,
AT5G57570, AT5G57580, AT5G57610, AT5G57625, AT5G57650, AT5G57655, AT5G57670, AT5G57700, AT5G57710, AT5G57720, AT5G57760, AT5G57770, AT5G57785, AT5G57790, AT5G57820, AT5G57830, AT5G57840, AT5G57887, AT5G57950, AT5G57960, AT5G58000, AT5G58100, AT5G58120, AT5G58150, AT5G58160,
AT5G58200, AT5G58300, AT5G58330, AT5G58390, AT5G58410, AT5G58412, AT5G58450, AT5G58610, AT5G58660, AT5G58750, AT5G58784, AT5G58800, AT5G58810, AT5G58820, AT5G58830, AT5G58840, AT5G58880, AT5G58900, AT5G58920, AT5G58930, AT5G58950, AT5G58980, AT5G59050, AT5G59070, AT5G59100,
AT5G59110, AT5G59130, AT5G59190, AT5G59210, AT5G59230, AT5G59240, AT5G59260, AT5G59330, AT5G59400, AT5G59450, AT5G59530, AT5G59540, AT5G59600, AT5G59616, AT5G59620, AT5G59680, AT5G59690, AT5G59760, AT5G59790, AT5G59860, AT5G59940, AT5G59960, AT5G59990, AT5G60010, AT5G60022,
AT5G60050, AT5G60060, AT5G60070, AT5G60080, AT5G60090, AT5G60130, AT5G60160, AT5G60170, AT5G60190, AT5G60250, AT5G60285, AT5G60310, AT5G60320, AT5G60330, AT5G60335, AT5G60390, AT5G60460, AT5G60520, AT5G60530, AT5G60580, AT5G60610, AT5G60670, AT5G60680, AT5G60700, AT5G60710,
AT5G60820, AT5G60930, AT5G60980, AT5G60990, AT5G61110, AT5G61120, AT5G61140, AT5G61180, AT5G61190, AT5G61200, AT5G61260, AT5G61280, AT5G61290, AT5G61350, AT5G61360, AT5G61370, AT5G61390, AT5G61445, AT5G61510, AT5G61540, AT5G61560, AT5G61570, AT5G61620, AT5G61710, AT5G61720,
AT5G61750, AT5G61820, AT5G61880, AT5G61890, AT5G61940, AT5G61970, AT5G62030, AT5G62065, AT5G62080, AT5G62150, AT5G62200, AT5G62210, AT5G62240, AT5G62280, AT5G62340, AT5G62370, AT5G62510, AT5G62560, AT5G62570, AT5G62623, AT5G62627, AT5G62650, AT5G62710, AT5G62720, AT5G62730,
AT5G62750, AT5G62780, AT5G62820, AT5G62840, AT5G62860, AT5G62865, AT5G62890, AT5G62900, AT5G62930, AT5G62950, AT5G62960, AT5G62970, AT5G62998, AT5G63000, AT5G63085, AT5G63087, AT5G63130, AT5G63150, AT5G63170, AT5G63220, AT5G63225, AT5G63270, AT5G63290, AT5G63350, AT5G63370,
AT5G63390, AT5G63410, AT5G63460, AT5G63490, AT5G63520, AT5G63630, AT5G63640, AT5G63690, AT5G63700, AT5G63710, AT5G63740, AT5G63820, AT5G63900, AT5G63905, AT5G63930, AT5G63940, AT5G63941, AT5G64090, AT5G64110, AT5G64150, AT5G64190, AT5G64230, AT5G64250, AT5G64341, AT5G64342,
AT5G64343, AT5G64401, AT5G64430, AT5G64450, AT5G64540, AT5G64550, AT5G64552, AT5G64640, AT5G64790, AT5G64855, AT5G64910, AT5G65030, AT5G65100, AT5G65120, AT5G65130, AT5G65170, AT5G65180, AT5G65220, AT5G65240, AT5G65250, AT5G65274, AT5G65290, AT5G65300, AT5G65305, AT5G65320,
AT5G65400, AT5G65440, AT5G65445, AT5G65490, AT5G65500, AT5G65520, AT5G65550, AT5G65560, AT5G65570, AT5G65600, AT5G65615, AT5G65660, AT5G65687, AT5G65740, AT5G65750, AT5G65880, AT5G65910, AT5G65920, AT5G65925, AT5G65980, AT5G66050, AT5G66052, AT5G66060, AT5G66080, AT5G66090,
AT5G66150, AT5G66250, AT5G66260, AT5G66270, AT5G66310, AT5G66420, AT5G66440, AT5G66455, AT5G66500, AT5G66540, AT5G66550, AT5G66580, AT5G66607, AT5G66631, AT5G66650, AT5G66658, AT5G66670, AT5G66675, AT5G66710, AT5G66720, AT5G66740, AT5G66755, AT5G66780, AT5G66790, AT5G66800,
AT5G66815, AT5G66816, AT5G66817, AT5G66820, AT5G66830, AT5G66860, AT5G66890, AT5G66900, AT5G66940, AT5G66950, AT5G66960, AT5G66980, AT5G66985, AT5G67010, AT5G67090, AT5G67130, AT5G67140, AT5G67200, AT5G67290, AT5G67340, AT5G67385, AT5G67390, AT5G67411, AT5G67455, AT5G67460,
AT5G67540, AT5G67550, AT5G67620, AT5G67640, AT5MAT, ATA1, ATAF2, ATAN11, ATARD2, AtATG18a, ATAUX2-11, ATB' ALPHA, ATB' BETA, ATBCAT-5, ATBETAFRUCT4, ATBFRUCT1, ATCES1, ATCHR12, ATCHX1, ATCHX13, ATCHX5, ATCHX8, ATCOAE, ATCS, ATCSLA09,
ATCSLA15, ATCTH, ATE1, ATE2F2, ATECP31, ATERDJ3B, ATFP8, ATG10, ATG13, ATG18B, ATG18C, ATG3, ATG6, ATG8D, ATG8E, ATG8H, ATHSRP54A, ATHXK4, ATI1, ATI2, AtIPCS1, AtIPCS3, ATJ1, ATK1, ATK3,
ATK4, ATK5, ATKRS-1, ATL15, ATL1F, ATL43, ATL4H, ATL63, ATL8, ATLIG4, ATLP-1, ATM, ATM2, ATMAP4K ALPHA1, ATMAP65-6, ATMPK8, ATMS1, AtMT4a, AtMYB103, ATMYC1, AtNug2, ATO, ATOBGM, ATOEP16-2, ATPC1,
ATPD, ATPK7, ATPMEPCRC, ATPMEPCRD, AtPOT1a, AtPOT1b, ATPP2-B3, ATPUP20, ATPXG2, ATR, ATR1, ATR2, ATRAD17, ATRER1A, ATRER1C1, ATRPAC42, ATRX, ATRZ-1A, ATS, ATS1, AtS40-3, ATS9, ATSAC1, ATSAC1B, ATSDI1,
ATSK12, ATSMC2, ATSRL1, ATSTE24, ATSUV3, ATSYTF, ATTPPA, ATU2AF65A, ATUBC2-1, ATVPS33, ATXR6, AUD1, AUF1, AUF2, AUR2, AUR3, AUX1, AVP1, AXS1, AXS2, AZG2, B120, BAC2, BAG2, BAG6,
BAG7, BAK1, BAM1, BAM3, BAM4, BAM6, BAM7, BAN, BAP1, BAP2, BARS1, BAS, BASL, BAT1, BAT5, BB, BBC1, BBX10, BBX12, BBX17, BBX18, BBX21, BBX26, BBX30, BBX8,
BBX9, BCA5, BCAT-1, BCAT-2, BCAT3, BCAT4, BCB, BCDH BETA1, BCS1, BDG1, BEE1, BEE2, BEH1, BEL1, BET9, BETA-VPE, BFN1, BG3, BG5, BGAL1, BGAL10, BGAL12, BGAL14, BGAL15, BGAL17,
BGAL2, BGAL4, BGAL5, BGAL7, BGAL8, BGAL9, BGL2, BGLU1, BGLU10, BGLU15, BGLU16, BGLU17, BGLU18, BGLU2, BGLU27, BGLU28, BGLU29, BGLU3, BGLU31, BGLU32, BGLU40, BGLU41, BGLU42, BGLU46, BGLU47,
BGLU5, BGLU7, BGLU9, bHLH071, BHLH100, BHLH101, bHLH11, bHLH121, BHLH32, bHLH38, bHLH39, BI1, BIG, BIK1, BIM3, BIN2, BIO1, BIP3, BIR6, BKI1, BLH1, BLH11, BLH2, BLH3, BLH4,
BLH5, BLH7, BLH8, BLI, BLOS1, BLOS2, BLT, BME3, BMY2, BNQ2, BOA, BON1, BON2, BON3, BOR4, BOR5, BPC1, BPC6, BPEp, BPM3, BPM4, BPM6, BPS3, BR6OX1, BR6OX2,
BRCA1, BRD4, BRG2, BRG3, BRH1, BRI1, BRL1, BRL2, BRL3, BRM, BRX, BRX-LIKE3, BRXL1, BRXL4, BSH, BSK1, BSK11, BSK2, BSK3, BSK5, BSM, BST1, BSU1, BT1, BT2,
BT3, BT4, BTI2, BTI3, BTR1L, BTS, BUB3.2, BUD2, BXL2, BXL3, BZIP17, BZIP25, BZIP27, bZIP3, BZIP34, bZIP4, bZIP42, bZIP43, bZIP48, BZIP49, bZIP5, bZIP52, BZIP53, bZIP58, BZIP60,
bZIP68, bZIP70, bZIP75, BZO1, c-NAD-MDH2, c-NAD-MDH3, C/VIF1, C2, C4H, CA1, CA2, CAB1, CAB2, CAC2, CAD1, CAD5, CAD9, CAF1a, CAF1b, CAF2, CalS7, CAM2, CAM3, CAN, CAND1,
Cand2, Cand6, Cand7, Cand8, CAP1, CARAB-AK-LYS, CASP, CASP2, CAT5, CAT6, CAT7, CAT9, CAX1, CAX11, CAX3, CAX4, CAX6, CAX7, CB5-A, CB5-C, CB5-E, CB5LP, CBF1, CBF2, CBF4,
CBL, CBL1, CBL2, CBL6, CBL7, CBL9, CBSX3, CBSX6, CCA1, CCB1, CCD7, CcdA, CCH, CCL, CCoAOMT1, CCP2, CCP3, CCR1, CCR2, CCR3, CCR4, CCS52A2, CCT, CCX4, CDC20.4,
CDC20.5, CDC25, CDC27a, cdc2cAt, CDC48B, CDF1, CDF2, CDG1, CDI, CDKB1;1, CDKB2;1, CDKC;1, CDL1, CDPK1, CDPK2, CDPK6, CDPK9, CDPMEK, CDR1, CDS2, CDS4, CDS5, CEJ1, CEL3, CEL5,
CEN2, CEP1, CEP2, CER1, CER2, CER3, CER7, CER9, CERK1, CES101, CESA1, CESA10, CESA2, CESA4, CESA5, CESA6, CESA9, CFIM-25, CFM2, CFM3A, CFM3B, CGL1, CH1, CHAL, CHAT,
CHB3, CHI, ChiC, ChlAKR, CHLI1, CHLM, CHR18, chr31, CHR34, CHX10, CHX11, CHX12, CHX14, CHX16, CHX17, CHX2, CHX20, CHX21, CHX24, CHX25, CHX26, CHX27, CHX3, CHX6A, CHX6B,
CHX9, CI51, CIA2, cICDH, CID10, CID11, CID12, CID3, CID5, CID7, CID9, CIL, CINV1, CINV2, CIP1, CIP4.1, CIP7, CIP8, CIPK1, CIPK12, CIPK13, CIPK15, CIPK16, CIPK17, CIPK18,
CIPK19, CIPK20, CIPK21, CIPK22, CIPK23, CIPK25, CIPK3, CIPK4, CIPK5, CIPK7, CJD1, CK1, CKA1, CKA2, CKB3, CKB4, CKI1, ckl10, ckl12, ckl3, ckl4, CKL6, CKX1, CKX2, CKX3,
CKX5, CKX7, CLASP, CLC-A, CLC-D, CLC-F, CLC2, CLE1, CLE10, CLE11, CLE13, CLE14, CLE16, CLE18, CLE19, CLE22, CLE26, CLE40, CLE41, CLE44, CLE5, CLE9, CLH2, CLL1, CLL2,
CLO4, CLP2, CLPB2, CLPB3, CLPB4, CLPC1, CLPP4, CLPP5, CLPS3, CLPS5, CLT1, CLUB, CLV1, CLV3, CM3, CML30, CMPG1, CMPG2, CMT3, CNBT1, CNGC1, CNGC10, CNGC15, CNGC16, CNGC17,
CNGC18, CNGC19, CNGC3, CNGC6, CNGC7, CNGC8, CNGC9, CNI1, CNX1, CNX3, CO, COAD, COB, COBL10, COBL11, COBL2, COBL5, COBL7, COL2, COL5, COPT3, COPT5, COR15A, COR27, COR413-PM1,
COR47, CORI3, COW1, CP1, CP12-1, CP12-2, CP12-3, CP31B, CPB, CPC, cpHsc70-1, cpHsc70-2, CPISCA, CPK1, CPK14, CPK16, CPK18, CPK19, CPK2, CPK20, CPK22, CPK24, CPK25, CPK26, CPK27,
CPK29, CPK31, CPK32, CPK33, CPK5, CPK6, CPK9, CPL1, CPL2, CPL3, CPL5, Cpn60beta2, CPR1, CPSF100, CPSF30, CPT, cPT1, cPT4, cPT5, cPT8, cPT9, CPUORF7, CPZ, CR88, CRD1,
CRF10, CRF11, CRF2, CRF3, CRF4, CRF6, CRF7, CRH1, CRK, CRK1, CRK10, CRK12, CRK13, CRK16, CRK18, CRK19, CRK2, CRK23, CRK24, CRK25, CRK27, CRK28, CRK3, CRK31, CRK32,
CRK36, CRK37, CRK38, CRK39, CRK40, CRK41, CRK42, CRK5, CRK6, CRK7, CRK8, CRL, CRL2, CRLK2, CRN, CRP4, CRR22, CRR4, CRR42, CRR7, CRT1, CRT1b, CRTISO, CRY1, CRY2,
CRY3, CSA1, CSD1, CSD2, CSD3, CSI1, CSK, CSLA02, CSLA07, CSLB01, CSLB02, CSLB03, CSLB04, CSLB06, CSLC04, CSLC6, CSLD1, CSLD2, CSLD4, CSLD5, CSLE1, CSLG1, CSLG2, CSLG3, CSN5A,
CSN5B, CSN6B, CSTF64, CSY1, CSY2, CSY3, CSY5, CTC1, CTEXP, CTF2A, CTF2B, CTL2, CuAO1, CUC1, CUC2, CUL1, CUL2, CUL3B, CUTA, CVL1, CW7, CW9, CWINV5, cwINV6, CXE16,
CXE17, CXE18, CXIP2, CXIP4, CXXS2, CYC1BAT, CYCA1;1, CYCA1;2, CYCA2;1, CYCA2;3, CYCA2;4, CYCA3;1, CYCA3;3, CYCA3;4, CYCB1;4, CYCB2;1, CYCB2;3, CYCB2;4, CYCB3;1, CYCD1;1, CYCD3;1, CYCD3;2, CYCD3;3, CYCD4;2, CYCD7;1,
CYCJ18, CYCP1;1, cycp3;1, CYCP4;1, CYCP4;2, CYCP4;3, CYCT1;3, CYCT1;4, CYP38, CYP5, CYP51G2, CYP702A1, CYP702A2, CYP702A3, CYP702A4P, CYP702A8, CYP704B1, CYP705A1, CYP705A12, CYP705A13, CYP705A15, CYP705A16, CYP705A2, CYP705A20, CYP705A22,
CYP705A23, CYP705A24, CYP705A28, CYP705A3, CYP705A33, CYP705A4, CYP705A6, CYP705A8, CYP705A9, CYP706A3, CYP707A1, CYP707A2, CYP707A3, CYP707A4, CYP708A1, CYP708A2, CYP708A3, CYP709B1, CYP709B2, CYP709B3, CYP710A1, CYP710A2, CYP710A3, CYP711A1, CYP712A2,
CYP714A1, CYP714A2, CYP716A1, CYP716A2, CYP718, CYP71A15, CYP71A19, CYP71A20, CYP71A23, CYP71B10, CYP71B11, CYP71B12, CYP71B13, CYP71B16, CYP71B17, CYP71B18, CYP71B2, CYP71B21, CYP71B22, CYP71B23, CYP71B24, CYP71B25, CYP71B26, CYP71B27, CYP71B28,
CYP71B29, CYP71B3, CYP71B32, CYP71B33, CYP71B34, CYP71B35, CYP71B36, CYP71B37, CYP71B38, CYP71B4, CYP71B5, CYP71B6, CYP71B7, CYP71B8, CYP71B9, CYP721A1, CYP72A14, CYP72A7, CYP72A9, CYP735A2, CYP76C1, CYP76C2, CYP76C3, CYP76C4, CYP76C5,
CYP76C6, CYP76C8P, CYP76G1, CYP77A4, CYP77A5P, CYP77B1, CYP78A5, CYP78A6, CYP78A7, CYP78A8, CYP78A9, CYP79A2, CYP79C2, CYP79F1, CYP81D11, CYP81D3, CYP81D4, CYP81D5, CYP81D6, CYP81D8, CYP81F3, CYP81F4, CYP81G1, CYP82C2, CYP82C3,
CYP82C4, CYP82F1, CYP82G1, CYP83A1, CYP83B1, CYP86A1, CYP86A2, CYP86A4, CYP86A7, CYP86A8, CYP86C1, CYP86C2, CYP86C3, CYP86C4, CYP88A3, CYP89A3, CYP89A6, CYP89A7, CYP89A9, CYP90D1, CYP94B1, CYP94B2, CYP94C1, CYP94D1, CYP96A1,
CYP96A11, CYP96A12, CYP96A14P, CYP96A15, CYP96A2, CYP96A3, CYP96A4, CYP96A5, CYP96A7, CYP98A3, CYP98A8, CYP98A9, CYS1, CYSA, CYSC1, CYT1, CYTC-1, CYTC-2, CZF1, D-CDES, D27, D2HGDH, DAA1, DAF1, DAL1,
DAR2, DAR3, DAR5, DAR6, DAU1, DAW1, DAZ2, DBP1, DBR1, DCF, DCL1, DCL2, DCL3, DCL4, DCP5-L, DD11, DD46, DDB1A, DDB1B, ddf2, DDL, DEAR2, DEAR3, DECOY, DEG1,
DEG15, DEG2, DEG3, DEG5, DEG7, DEG8, DEK1, DELTA-OAT, DELTA-TIP, DELTA-VPE, DER2.2, DES-1-LIKE, DES1, DET3, DEX1, DFC, DFL1, DFO, DG1, DGAT3, DGD1, DGK3, DGK4, DGK5, DGK6,
DGL, DGL1, DGS1, DHDPS2, DI21, DIC2, DIM1A, DIN10, DIN4, DIN9, DIR5, DIR6, DIS1, DiT1, DIT2.1, DiT2.2, DJ1A, DJ1B, DJ1C, DL1, DL1C, DL3, DLAH, DML2, DMP7
